Relations of Homo sapiens PRKAR2B in curated interaction databases, through Pathway Commons

PRKAR2B interacts with AKAP1 (IntAct/BioGRID/HPRD) [PMID 11483602, 12223483, 24981860, 26186194, 28514442, 32877691 and 2 more]; AKAP10 (BioGRID/HPRD) [PMID 9326583, 26871637]; AKAP11 (IntAct/BioGRID/HPRD) [PMID 10864471, 26186194, 28514442, 33961781]; AKAP13 (IntAct/BioGRID) [PMID 26186194, 28514442, 33961781]; AKAP14 (IntAct/BioGRID/HPRD) [PMID 12475942, 26186194, 28514442, 32296183, 33961781]; AKAP4 (HPRD) [PMID 9852104]; AKAP5 (IntAct/BioGRID/HPRD) [PMID 8509414, 26186194, 28514442, 32296183, 33961781]; AKAP7 (IntAct/BioGRID) [PMID 25416956, 26186194, 28514442, 32296183, 33961781]; AKAP9 (IntAct/BioGRID/HPRD) [PMID 11799244, 26186194, 26496610, 28514442, 33961781]; ALX3 (IntAct/BioGRID) [PMID 28514442, 33961781]; AMY1A (IntAct/BioGRID) [PMID 26186194, 28514442, 33961781]; AMY1B (IntAct/BioGRID) [PMID 26186194, 28514442, 33961781]; AMY1C (IntAct/BioGRID) [PMID 26186194, 28514442, 33961781]; ARFGEF2 (IntAct) [PMID 18625701]; BABAM1 (IntAct/BioGRID) [PMID 26496610]; BAP1 (BioGRID) [PMID 35446349]; C2orf88 (IntAct/BioGRID) [PMID 32296183]; C9orf78 (BioGRID) [PMID 35241646]; CALM1 (BioGRID) [PMID 33961781]; CALM2 (BioGRID) [PMID 33961781]; CALM3 (BioGRID) [PMID 33961781]; CARD9 (BioGRID) [PMID 33961781]; CCDC71 (BioGRID) [PMID 33961781]; CCDC77 (IntAct/BioGRID) [PMID 26496610]; CDK5RAP2 (IntAct/BioGRID) [PMID 26186194, 26496610, 28514442, 33961781, 35709258].
PRKAR2B interacts with CEP131 (IntAct/BioGRID) [PMID 26496610]; CEP170 (IntAct/BioGRID) [PMID 26496610]; CEP57 (BioGRID) [PMID 33961781]; CEP63 (IntAct) [PMID 31413325, 35709258]; CEP68 (IntAct/BioGRID) [PMID 26496610]; CEP72 (IntAct/BioGRID) [PMID 26496610]; CFAP91 (BioGRID) [PMID 12223483]; COPS7A (IntAct/BioGRID) [PMID 26496610]; COQ3 (BioGRID) [PMID 33961781]; CRYBG3 (IntAct/BioGRID) [PMID 26186194, 28514442]; CSNK1D (IntAct/BioGRID) [PMID 26496610, 28514442, 33961781]; CSNK1E (IntAct/BioGRID) [PMID 28514442, 33961781]; CTCFL (BioGRID) [PMID 33961781]; DUSP16 (BioGRID) [PMID 33961781]; DYNC1I2 (IntAct/BioGRID) [PMID 26496610]; DYNLL1 (BioGRID) [PMID 33961781]; DYNLL2 (BioGRID) [PMID 33961781]; ECM1 (IntAct/BioGRID) [PMID 32296183]; EXD2 (BioGRID) [PMID 32877691]; FGFR1OP2 (BioGRID) [PMID 33961781]; FGG (BioGRID) [PMID 24981860]; FIS1 (BioGRID) [PMID 32877691]; FKBP8 (BioGRID) [PMID 32877691]; GCH1 (BioGRID) [PMID 19294699]; GJB7 (IntAct/BioGRID) [PMID 28514442, 33961781].
PRKAR2B interacts with GNAI3 (BioGRID) [PMID 22186894]; GOLGA6L2 (BioGRID) [PMID 33961781]; GPM6A (BioGRID) [PMID 33961781]; H1-2 (BioGRID) [PMID 24981860]; HAX1 (IntAct/BioGRID) [PMID 28514442, 33961781]; HBP1 (IntAct/BioGRID) [PMID 26496610]; HDAC1 (IntAct/BioGRID) [PMID 26949739]; HERC2 (BioGRID) [PMID 25476789]; HP (BioGRID) [PMID 24981860]; IFT70B (BioGRID) [PMID 33961781]; IQCN (IntAct/BioGRID) [PMID 28514442, 33961781]; ITFG1 (BioGRID) [PMID 25437307]; KIF5B (IntAct/BioGRID) [PMID 25416956, 32296183]; KIFAP3 (BioGRID) [PMID 33961781]; LASP1 (HPRD) [PMID 12571245]; LRRC49 (BioGRID) [PMID 33961781]; LRRK2 (IntAct) [PMID 31046837]; MAD2L1BP (BioGRID) [PMID 33961781]; MAP2 (IntAct/BioGRID) [PMID 26186194, 28514442, 33961781]; MAPRE1 (IntAct/BioGRID) [PMID 28514442, 33961781, 35271311]; MAPT (IntAct/BioGRID) [PMID 35063084, 36634849]; MATCAP2 (BioGRID) [PMID 33961781]; MAVS (BioGRID) [PMID 32877691]; MFN2 (BioGRID) [PMID 32877691]; MIB1 (IntAct/BioGRID) [PMID 26496610].
PRKAR2B interacts with MTCH1 (BioGRID) [PMID 32877691]; MTCH2 (BioGRID) [PMID 32877691]; NAA25 (IntAct/BioGRID) [PMID 26186194, 28514442, 33961781]; NBEA (HPRD) [PMID 11102458]; NR2C2 (BioGRID) [PMID 30463901]; NUFIP1 (IntAct/BioGRID) [PMID 28514442, 33961781]; OCIAD1 (BioGRID) [PMID 32877691]; OFD1 (IntAct/BioGRID) [PMID 26496610]; OGT (BioGRID) [PMID 32994395]; PAK1IP1 (BioGRID) [PMID 26871637]; PALM2AKAP2 (IntAct/BioGRID) [PMID 26186194, 28514442, 33961781]; PCM1 (IntAct/BioGRID) [PMID 26496610]; PDE4DIP (IntAct/BioGRID) [PMID 26186194, 26496610, 28514442, 29162697, 33961781]; PDPK1 (BioGRID) [PMID 36736316]; PEX14 (BioGRID) [PMID 34079125]; PIGF (BioGRID) [PMID 33961781]; POC5 (IntAct) [PMID 35709258]; PRECSIT (BioGRID) [PMID 33961781]; PRKACA (IntAct/DIP/BioGRID) [PMID 17148597, 21795691, 23455922, 24605759, 24981860, 25477193 and 10 more]; PRKACB (IntAct/BioGRID) [PMID 23455922, 24981860, 26186194, 26496610, 28514442, 32707033 and 2 more]; PRKACG (IntAct/BioGRID) [PMID 26186194, 28514442, 32707033, 33961781]; PRKAR1A (IntAct/BioGRID) [PMID 28514442]; PRKAR1B (IntAct/BioGRID) [PMID 26186194, 28514442, 33961781]; PRKAR2A (IntAct/BioGRID) [PMID 24981860, 26186194, 26496610, 28514442, 33961781]; PRKCA (BioGRID) [PMID 36736316].
PRKAR2B interacts with PRKX (IntAct/BioGRID) [PMID 26186194, 28514442, 33961781]; PRNP (IntAct/BioGRID) [PMID 29791485]; PTPN1 (BioGRID) [PMID 32877691]; PTPN22 (BioGRID) [PMID 33961781]; QKI (BioGRID) [PMID 33961781]; RET (BioGRID) [PMID 26496610]; RHOT2 (BioGRID) [PMID 32877691]; RMDN3 (BioGRID) [PMID 32877691]; RNF145 (BioGRID) [PMID 33961781]; ROPN1 (IntAct/BioGRID) [PMID 28514442, 33961781]; RYR2 (BioGRID) [PMID 10830164]; SCML1 (BioGRID) [PMID 33961781]; SEC16A (IntAct/BioGRID) [PMID 26496610]; SLC25A46 (BioGRID) [PMID 32877691]; SNCA (BioGRID) [PMID 36634849]; SOX2 (IntAct/BioGRID) [PMID 23667531]; SPA17 (IntAct/BioGRID) [PMID 26186194, 28514442, 33961781]; SSX2 (IntAct/BioGRID) [PMID 28514442]; SSX2B (IntAct/BioGRID) [PMID 28514442]; STAG3L4 (BioGRID) [PMID 33961781]; SURF4 (IntAct/BioGRID) [PMID 26496610]; TAF12 (IntAct/BioGRID) [PMID 25416956, 32296183]; TEX101 (IntAct/BioGRID) [PMID 30097533]; TF (BioGRID) [PMID 24981860]; TNFRSF1A (IntAct) [PMID 18625701].
PRKAR2B interacts with TOMM20 (IntAct/BioGRID) [PMID 29568061]; TOMM22 (IntAct/BioGRID) [PMID 29568061]; TOX2 (BioGRID) [PMID 33961781]; TRIM25 (BioGRID) [PMID 29117863]; UBE3C (BioGRID) [PMID 33961781]; UBXN6 (BioGRID) [PMID 33961781]; USO1 (BioGRID) [PMID 22792062]; VAPB (BioGRID) [PMID 26186194]; VAV2 (IntAct/BioGRID) [PMID 26496610]; ZG16B (IntAct/BioGRID) [PMID 26186194, 28514442, 33961781]; ZHX1-C8orf76 (BioGRID) [PMID 33961781]; ZNF274 (HPRD) [PMID 12223483]; ZNF707 (IntAct/BioGRID) [PMID 26186194, 28514442, 33961781]; ZRANB1 (BioGRID) [PMID 35944360].
PRKAR2B is in a complex with ADRB1 (CORUM) [PMID 16940053]; AKAP1 (CORUM) [PMID 11483602]; AKAP5 (CORUM) [PMID 16940053]; GSKIP (CORUM) [PMID 20007971]; MYCBP (CORUM) [PMID 11483602]; PRKAR2A (CORUM) [PMID 16940053].